# L-methionine (R)-S-oxide reductase activity

Organism: Danio rerio
Source: Gene Ontology annotations
Aspect: molecular function
Evidence codes: IEA electronic annotation

Catalysis of the reaction: [thioredoxin]-disulfide + L-methionine + H2O = L-methionine (R)-S-oxide + [thioredoxin]-dithiol.

Genes annotated directly: enables, IEA (4):
msrb3, msrb1a, msrb1b, msrb2

Identifier: GO:0033745
Parent terms: is a oxidoreductase activity, acting on a sulfur group of donors, disulfide as acceptor
